Organism: Saccharomyces cerevisiae S288C
Source: Saccharomyces Genome Database phenotype annotations

Genes whose perturbation gives this phenotype (76):
- TRK1 (Trk1p): null, classical genetics, SDAP agar supplemented with KCl (0.1 mM) PMID:12535075
- NMD3 (ribosome-binding protein NMD3): null, classical genetics PMID:11086007; null, classical genetics PMID:17015443
- CAX4 (dolichyldiphosphatase): null, homozygous diploid, large-scale survey, anaerobic conditions (YPD plus ergosterol and Tween-80 in th PMID:16630279
- HOL1 (Hol1p): gain of function, classical genetics PMID:2405251
- MTF1 (RNA polymerase specificity factor): null, classical genetics, YPL rich medium (yeast extract peptone lactate) PMID:23870128
- CGI121 (Cgi121p): null, classical genetics, severe growth defect with no growth detected in liquid culture PMID:18951093
- SIS2 (phosphopantothenoylcysteine decarboxylase complex subunit SIS2): null, classical genetics PMID:36564894; reduction of function, classical genetics PMID:36564894
- NCE103 (carbonate dehydratase NCE103): null, classical genetics, normal atmosphere, mutant is sensitive to oxygen but grows under anaerobic or reduced-oxygen conditions PMID:10407265
- SNF12 (Snf12p): conditional, classical genetics, elevated temperature (37°C) PMID:8804308; null, classical genetics, elevated temperature (37°C) PMID:8804308
- MRM1 (Mrm1p): null, classical genetics, YPL rich medium (yeast extract peptone lactate) PMID:23870128
- GCN5 (histone acetyltransferase GCN5): null, classical genetics, low glucose (0.1%) PMID:32788380
- ACT1 (actin): conditional, homozygous diploid PMID:2656402
- RKM5 (S-adenosylmethionine-dependent methyltransferase): null, classical genetics, YPL rich medium (yeast extract peptone lactate) PMID:23870128
- RPO31 (DNA-directed RNA polymerase III core subunit RPO31): reduction of function, classical genetics PMID:33148458
- ECM16 (ATP-dependent RNA helicase ECM16): dominant negative, classical genetics PMID:31188444; reduction of function, classical genetics PMID:31188444
- BUD32 (serine/threonine protein kinase BUD32): reduction of function, classical genetics, severe growth defect with no growth detected in liquid culture PMID:18951093
- BRF1 (transcription factor TFIIIB subunit BRF1): reduction of function, classical genetics PMID:28912018
- MAD1 (coiled-coil domain-containing protein MAD1): null, classical genetics, lethal in one strain containing two chromosomes, 2Q (2-chromosome Qin lab strain), but not in the 2B PMID:39043187
- LNP1 (Lnp1p): overexpression, classical genetics PMID:22729086
- RIM8 (Rim8p): null, homozygous diploid, large-scale survey, anaerobic conditions (YPD plus ergosterol and Tween-80 in th PMID:16630279
- USB1 (phosphoric diester hydrolase): repressible, classical genetics PMID:22899009
- DBP7 (putative ATP-dependent RNA helicase): null, homozygous diploid, large-scale survey, anaerobic conditions (YPD plus ergosterol and Tween-80 in th PMID:16630279
- STU1 (Stu1p): null, classical genetics, lethal in strains containing two chromosomes, including both the 2B (2-chromosome Boeke lab strain)  PMID:39043187
- FAS1 (tetrafunctional fatty acid synthase subunit FAS1): reduction of function, classical genetics, fatty acid free media PMID:31964902
- ANB1 (translation elongation factor eIF-5A): null, classical genetics, anaerobic conditions PMID:8246884
- SNF1 (AMP-activated serine/threonine-protein kinase catalytic subunit SNF1): null, homozygous diploid, large-scale survey, anaerobic conditions (YPD plus ergosterol and Tween-80 in th PMID:16630279
- STE5 (Ste5p): reduction of function, classical genetics, ste5-C180Ap oligomerizes more efficiently than wild-type Ste5p PMID:9501067
- SPT20 (Spt20p): null, homozygous diploid, large-scale survey, anaerobic conditions (YPD plus ergosterol and Tween-80 in th PMID:16630279
- ARV1 (sterol homeostasis protein ARV1): null, homozygous diploid, large-scale survey, anaerobic conditions (YPD plus ergosterol and Tween-80 in th PMID:16630279
- GCN3 (translation initiation factor eIF2B subunit alpha): reduction of function, classical genetics PMID:32554487
- GEF1 (Gef1p): null, classical genetics, synthetic defined media (SD), pH 7 PMID:17872921
- NPT1 (nicotinate phosphoribosyltransferase): null, homozygous diploid, large-scale survey, anaerobic conditions (YPD plus ergosterol and Tween-80 in th PMID:16630279
- GIC2 (Gic2p): overexpression, classical genetics, interferes with growth in a dominant negative fashion PMID:9367980
- NMT1 (glycylpeptide N-tetradecanoyltransferase NMT1): conditional, classical genetics, YPD with 0.03% 6-oxatetradecanoate | permissive temperature , unable to grow at the permissive temperature when myristic acid analog 6-oxatetradecanoate is suppli PMID:2045414
- RAV1 (Rav1p): conditional, classical genetics, glucose | Calcium PMID:31941791
- RSM22 (tRNA methyltransferase RSM22): null, classical genetics, YPL rich medium (yeast extract peptone lactate) PMID:23870128
- CTF4 (chromatin-binding protein CTF4): null, homozygous diploid, large-scale survey, anaerobic conditions (YPD plus ergosterol and Tween-80 in th PMID:16630279
- BTS1 (farnesyltranstransferase): null, homozygous diploid, large-scale survey, anaerobic conditions (YPD plus ergosterol and Tween-80 in th PMID:16630279
- BUD23 (18S rRNA (guanine1575-N7)-methyltransferase): null, classical genetics, YPL rich medium (yeast extract peptone lactate) PMID:23870128
- PET9 (ADP/ATP carrier protein PET9): overexpression, classical genetics, reduced temperature (25°C) PMID:18809618
- MDM12 (ERMES complex subunit MDM12): reduction of function, classical genetics, lactate (2%) PMID:29279306
- GUP1 (O-acyltransferase): null, homozygous diploid, large-scale survey, anaerobic conditions (YPD plus ergosterol and Tween-80 in th PMID:16630279
- PGD1 (Pgd1p): null, homozygous diploid, large-scale survey, anaerobic conditions (YPD plus ergosterol and Tween-80 in th PMID:16630279
- SCH9 (serine/threonine protein kinase SCH9): null, classical genetics, YP-Gal PMID:34695378
- RAS1 (Ras family GTPase RAS1): dominant negative, classical genetics, synthetic media, without cAMP supplementation, dominant interfering mutation inhibits growth in the absence of cAMP, a Cyr- phenotype PMID:8246881
- PHO84 (phosphate transporter PHO84): null, classical genetics, low phosphate PMID:17889672
- SLD2 (Sld2p): reduction of function, classical genetics, mutant Sld2p lacking all preferred Cdk phosphorylation sites PMID:11807498; reduction of function, classical genetics PMID:16619031
- HIP1 (histidine permease): unspecified, classical genetics, histidine (10 mM) required to achieve a wild-type growth rate on synthetic medium (SD) PMID:9790586
- SKO1 (Sko1p): overexpression, classical genetics PMID:1437546
- CHS2 (chitin synthase CHS2): null, classical genetics PMID:2968606
- THI2 (Thi2p): null, classical genetics, 2% glucose without thiamine added PMID:16850348
- UBP8 (ubiquitin-specific protease UBP8): null, classical genetics, low glucose (0.1%) PMID:32788380
- PPZ1 (salt homeostasis regulator): overexpression, classical genetics, SC-ura | doxycycline (100μg/ml) PMID:33086699
- VPS65 (Dubious open reading frame; unlikely to encode a functional protein, based on available experimental and comparative sequence data; not conserved in closely related Saccharomyces species; 75% of ORF overlaps the verified gene SFH1; deletion causes a vacuolar protein sorting defect and blocks anaerobic growth): null, homozygous diploid, large-scale survey, anaerobic conditions (YPD plus ergosterol and Tween-80 in th PMID:16630279
- CNM67 (Cnm67p): null, homozygous diploid, large-scale survey, anaerobic conditions (YPD plus ergosterol and Tween-80 in th PMID:16630279
- HPR1 (Hpr1p): null, homozygous diploid, large-scale survey, anaerobic conditions (YPD plus ergosterol and Tween-80 in th PMID:16630279
- ASE1 (Ase1p): null, classical genetics, lethal in one strain containing two chromosomes, the 2Q (2-chromosome Qin lab strain), but well tole PMID:39043187
- THI3 (branched-chain-2-oxoacid decarboxylase THI3): null, classical genetics, 2% glucose without thiamine added PMID:16850348
- HFI1 (Hfi1p): null, homozygous diploid, large-scale survey, anaerobic conditions (YPD plus ergosterol and Tween-80 in th PMID:16630279
- TRM7 (tRNA methyltransferase TRM7): null, classical genetics, YPL rich medium (yeast extract peptone lactate) PMID:23870128
- IES2 (Ies2p): null, homozygous diploid, large-scale survey, anaerobic conditions (YPD plus ergosterol and Tween-80 in th PMID:16630279
- SPT15 (TATA-binding protein): reduction of function, classical genetics, SD PMID:1569955
- GCD11 (translation initiation factor eIF2 subunit gamma): reduction of function, classical genetics PMID:7774582
- TRM11 (tRNA (guanine-N2-)-methyltransferase): null, classical genetics, YPL rich medium (yeast extract peptone lactate) PMID:23870128
- MRPL10 (mitochondrial 54S ribosomal protein uL15m MRPL10): null, homozygous diploid, large-scale survey, anaerobic conditions (YPD plus ergosterol and Tween-80 in th PMID:16630279
- YDR149C: null, homozygous diploid, large-scale survey, anaerobic conditions (YPD plus ergosterol and Tween-80 in th PMID:16630279
- SIN4 (Sin4p): null, homozygous diploid, large-scale survey, anaerobic conditions (YPD plus ergosterol and Tween-80 in th PMID:16630279
- CDC34 (SCF E2 ubiquitin-protein ligase catalytic subunit CDC34): dominant negative, classical genetics PMID:7592826
- DRS2 (aminophospholipid-translocating P4-type ATPase DRS2): null, homozygous diploid, large-scale survey, anaerobic conditions (YPD plus ergosterol and Tween-80 in th PMID:16630279
- PRP43 (DEAH-box ATP-dependent RNA helicase PRP43): dominant negative, classical genetics, fail to grow on solid medium when over expressed, but are capable of growth in liquid media PMID:9342317
- FAS2 (trifunctional fatty acid synthase subunit FAS2): reduction of function, classical genetics, fatty acid free media PMID:31964902
- ARG82 (inositol polyphosphate multikinase): null, homozygous diploid, large-scale survey, anaerobic conditions (YPD plus ergosterol and Tween-80 in th PMID:16630279
- TYW3 (tRNA methyltransferase TYW3): null, classical genetics, YPL rich medium (yeast extract peptone lactate) PMID:23870128
- CDC40 (Cdc40p): null, homozygous diploid, large-scale survey, anaerobic conditions (YPD plus ergosterol and Tween-80 in th PMID:16630279
- COQ5 (2-hexaprenyl-6-methoxy-1,4-benzoquinone methyltransferase): null, classical genetics, YPL rich medium (yeast extract peptone lactate) PMID:23870128
- FZO1 (mitofusin): null, homozygous diploid, large-scale survey, anaerobic conditions (YPD plus ergosterol and Tween-80 in th PMID:16630279

Further genes annotated to more specific terms (4):
ARG80, CPR1, FSH1, TRK2

Phenotype: vegetative growth: absent
Growth under standard culture conditions (liquid or solid media).
Child terms with annotated genes: vegetative growth: absent (2-hydroxypropanoic acid) (1); vegetative growth: absent (ethanol) (2); vegetative growth: absent (hydrogen peroxide) (1); vegetative growth: absent (menadione) (1); vegetative growth: absent (sulfuric acid) (1); vegetative growth: absent (caesium chloride) (2); vegetative growth: absent (ornithine) (1)
